Organism: Rattus norvegicus
Source: Alliance of Genome Resources disease annotations
Evidence codes: IEA electronic annotation

Associated genes (1):
- Epo (erythropoietin): implicated via orthology, IEA based on EPO (Hsa)

Disease: familial erythrocytosis 5
A primary polycythemia characterized by autosomal dominant inheritance that has material basis in heterozygous mutation in the EPO gene on chromosome 7q21.
Identifier: DOID:0080290
Synonyms: ECYT5
Parent terms: is a autosomal dominant disease; is a primary polycythemia
